Organism: Homo sapiens
Source: miEAA, NPInter mature

microRNAs (42):
hsa-miR-4326, hsa-miR-371a-3p, hsa-miR-662, hsa-miR-561-3p, hsa-miR-181b-5p, hsa-miR-151a-3p, hsa-miR-590-3p, hsa-miR-181c-3p, hsa-miR-708-3p, hsa-miR-525-3p, hsa-miR-877-3p, hsa-miR-1255b-5p, hsa-miR-532-3p, hsa-miR-202-3p, hsa-miR-130a-3p, hsa-miR-520a-3p, hsa-miR-146a-3p, hsa-miR-3180-3p, hsa-miR-892a, hsa-miR-545-3p, hsa-miR-3202, hsa-miR-224-3p, hsa-miR-495-3p, hsa-miR-4262, hsa-miR-543,
hsa-miR-765, hsa-miR-1255a, hsa-miR-452-3p, hsa-miR-653-5p, hsa-miR-181a-3p, hsa-miR-181d-5p, hsa-miR-633, hsa-miR-490-3p, hsa-miR-466, hsa-miR-23a-3p, hsa-miR-126-3p, hsa-miR-548d-3p, hsa-miR-1262, hsa-miR-23b-3p, hsa-miR-188-3p, hsa-miR-513a-3p, hsa-miR-146b-3p

microRNA set: FAM171A1
